protein kinase B binding
Homo sapiens, Harmonizome dataset GO Molecular Function Annotations 2023

Interacting selectively and non-covalently with protein kinase B, an intracellular kinase that is important in regulating glucose metabolism. (Gene Ontology, GO_0043422)

Link: http://amigo.geneontology.org/amigo/term/GO:0043422
Set type: molecular function
Association: gene-molecular function associations from curated gene annotations
Measurement: association by literature curation

Genes (8):
- ANKRD2 (ankyrin repeat domain 2)
- TRAF6 (TNF receptor associated factor 6)
- RARA (retinoic acid receptor alpha)
- PINK1 (PTEN induced kinase 1)
- APPL1 (adaptor protein, phosphotyrosine interacting with PH domain and leucine zipper 1)
- PDE3B (phosphodiesterase 3B)
- BCL10 (BCL10 immune signaling adaptor)
- CCDC88A (coiled-coil and HOOK domain protein 88A)
